Organism: Homo sapiens
Source: Harmonizome dataset WikiPathways Pathways
Set type: pathway

Genes (33):
AKT1, EIF4EBP1, GAB1, GRB2, HRAS, IRS1, IRS2, ITGA6, ITGB4, LAMA1, LAMA2, LAMA3, LAMA5, LAMB1, LAMB2, LAMB3, LAMC1, LAMC2, MAPK1, MAPK14, MAPK3, MTOR, PIK3R1, PIK3R2, PRKCA,
PRKCD, PTK2, PTPN11, RAC1, RHOA, SHC1, SOS1, SRC

Set: Alpha 6 Beta 4 signaling pathway(Homo sapiens)
Link: http://www.wikipathways.org/instance/WP244_r78506
